Organism: Homo sapiens
Source: ChIP-Atlas target genes
Method: ChIP-seq peaks within 1 kb of the transcription start site, averaged over public experiments; at most 1,000 genes are listed

Genes ranked by mean peak score (1000):
CCDC77, CHCHD6, SPATC1L, CALR3, C19orf44, SSR3, CLPB, SLC15A4, RBM27, ZNF691, EDF1, STXBP4, COX11, CHMP4B, PRDX1, ABCF2, POGLUT2, BIVM, HSBP1, TSNAXIP1, RANBP10, DENR, ZNF419, ACAP2, ZNF211,
POR, RTRAF, CHD8, ZFYVE1, GID4, ATPAF2, SPC25, PHB1, AHCYL2, FMNL3, FBH1, ANKRD16, EFCAB6, TMEM94, LMTK2, ZNF775, VIPAS39, AHSA1, MORN4, NEK10, CALCOCO1, EXOC4, ZNF774, FHIT, TUBGCP5,
FOXJ1, RPP40, CFAP43, CNEP1R1, RWDD1, ANAPC5, SEC62, BOD1, BICD2, BIRC5, SKA3, MRPL57, ZSCAN32, ZNF174, ZFAND2A, HLTF, RPS28, NDUFA7, IFRD2, COQ9, CIAPIN1, SUGP1, MAU2, ZNF56P, MORF4L1,
ERI3, RARS2, ORC3, ZW10, ZZZ3, MAP2K2, DNAJC28, ORMDL3, NUDCD1, C2orf42, CHLSN, ZMYM2, KIAA1191, CHD6, GGH, TMEM127, CIAO1, IQCH, AAGAB, FAM204A, SNAPC3, NLK, TMEM209, ZNF773, TMEM45A,
KBTBD6, SIM1, DDX23, ARF3, LARS1, PRR14, UFSP2, ZSWIM3, ACOT8, ELMO2, SLC35B4, TIPIN, SLC25A4, RFC5, RAB8B, L3MBTL2, ANKFY1, STYXL1, DPF1, HIBADH, ZNF444, ATG9A, ANKZF1, ZNF776, FAM227A,
CBY1, BUB1B, ERICH6, PXMP2, POLE, PPP4R3B, KANSL1, ADIPOR2, TTC13, ZNF219, PARPBP, NUP37, PTDSS1, MTERF3, WASHC4, PDP2, ATP6AP1, SNRPF, ST3GAL2, EIF4A1, FYN, VRK1, RAB40B, PHF12, NKRF,
CFAP221, JPT2, ECHS1, ZNF805, ERGIC2, KBTBD7, SETDB2, CAB39L, RAB5C, UHRF2, NOP14, GRK4, CEP128, ZNF44, GTSE1, MED30, SMC1B, RIBC2, FDPS, ZC3H6, RAD54L, NDUFV1, FOS, BAZ1B, ADAT1,
PSMD5, ZNF17, NCDN, KIAA0319L, MLF1, RUVBL1, METTL17, NOL11, EFNB2, ABHD2, CNOT6, CFAP263, THYN1, ACAD8, VEZT, FGD6, USP42, DICER1, CYCS, RIMOC1, PPWD1, PDK2, CENPK, NTAN1, WAPL,
PUF60, TMED5, CCDC18, YJU2, UBE2B, CDKL3, IVD, MAD2L1BP, GTPBP2, CDK12, ING3, FAAP24, CEP89, IER5L, ERCC6L2, CCNL2, PAXIP1, SF3B5, PSIP1, MED24, ANKRD39, MMUT, CENPQ, FRMD5, TTLL7,
RALGAPA2, RBM42, LAMP1, WASF3, DNAH6, GINS4, CCNJ, FLAD1, KIF1B, HASPIN, DCTN2, ORC2, ATG16L2, DROSHA, C5orf22, CEP41, ETFA, AK2, SELENOW, CDK8, DIAPH3, PDIA6, BTBD10, FAM110A, CCDC137,
ACYP1, ZNF785, IREB2, ZNF772, TMEM160, H2AJ, ZMYM5, CEP131, PRRC2B, CKAP5, TXNIP, RCL1, ESPL1, QRICH1, PPP1R42, NCAPG, MAP2K1, MTCH1, SAP30L, SAXO1, RRAGA, RPGRIP1L, FTO, CDC20, UBN1,
NMT1, GLYR1, DCAKD, TEF, STAT1, ARRDC4, STT3A, KDM4B, MRPL37, CYB5R5, SLC25A3, POLR2E, RPL12, LRSAM1, RNF7, PSMA2, MRPL32, ZNF354C, ZNF420, ANGEL1, SELENOS, MAP3K7, VIRMA, TRAF2, MMACHC,
CCDC163, SPRYD3, MMS22L, GSPT1, DISP3, UBE2I, UBAC1, TMEM71, PHF20L1, HEXIM2, CHCHD3, TOP2B, KBTBD8, HAP1, PPP2R5E, TTLL11, RRAGC, PBLD, HNRNPH3, RFX2, FRAT1, SPAG16, CDON, ZCCHC14, YBX1,
RPL8, BZW2, ANKMY2, SSNA1, ANAPC2, EHBP1, TMEM208, RLN1, FBXL9P, SLC25A27, CYP39A1, CDIPT, RNF34, CHFR, PABPN1, DYNLL1, SFXN3, PDZD7, MTRR, FASTKD3, SORT1, FNIP1, RAD51B, HERC1, PRKCI,
TPP2, GATAD2B, TTBK2, ZNF628, XAB2, RLN2, PPP5D1P, CFAP77, CALM3, STARD5, AKTIP, SHKBP1, PFDN4, UCKL1, SCAMP5, TAS1R1, NOL9, VCPKMT, EIF2B2, TRAFD1, SESN1, SCAF1, DDX49, COPE, GMPPA,
COPB2, C7orf57, ZBED11, PANK4, MAPK14, SACK1D, ATRIP, MCCC1, MED1, BCL2L1, TMEM260, ZNF850, ZNF417, ZNF143, TMEM217, TBC1D22B, PLGRKT, SRPRA, NDUFB1, CPSF2, FRAT2, MTR, KMT2A, CANX, KLHDC10,
UROS, BCCIP, WDR73, FSIP1, KANK3, MTFR2, CTPS1, PLCL1, ACTL6A, USP35, THAP1, KCTD21, BANP, STRIP1, MRPL12, SP2, LZTFL1, RPN2, MROH8, METTL16, RANGAP1, MEGF9, TMED9, PRKDC, MCM4,
ZWINT, FDXR, CENPE, TMEM53, SRP19, NOC4L, DDX51, ARMH1, TEPSIN, RPS2, PXMP4, NDUFAF8, MRPL28, HERC2, NUMB, ZNF418, ZNF300, PALB2, DCTN5, RAB5B, PLD6, SLC26A2, JOSD2, ANKRD13C, WDR27,
C6orf120, PIGU, MYSM1, ATG101, HSPA2, FKBP5, SLC25A42, SMG5, PDHA1, EMC2, NAA35, OXR1, PACRGL, PNN, PSMD4, GLO1, ATP5PO, ZNF669, CYLD, POLG, KCTD2, ATP5PD, HYAL2, HHIPL1, CCDC85C,
AKIRIN1, UQCRC2, TMEM183A, TARDBP, SRP9, MARCHF7, LRPPRC, HACL1, BTD, UTP23, YIF1A, BBS1, DRC4, SIRT4, ZNF550, PPIA, HIKESHI, C1orf159, ATAD3B, GATAD2A, SMPD3, HECA, EIF2S2, DGAT2, CHAF1A,
PCLAF, TCF3, IARS1, ABL1, ZNF317, RFC3, RALBP1, GLCE, YJU2B, FBXO33, ATF7-NPFF, ATF7, SUPT5H, MAF1, HBP1, RFWD3, STK25, LTV1, TULP3, TMEM245, PCDH10, TPST1, TMEM161A, CENPA, EN2,
BUB1, DMBX1, SLC25A11, RNF167, PRC1, GINS2, VDAC3, PPM1L, TTC23, LRRC28, EPHA7, SMARCAL1, QTRT2, ENGASE, CCDC191, PHRF1, SARNP, ORMDL2, TCP11L2, GFPT1, BUB3, B3GALNT2, SPATA17, MRTFA, GPATCH2,
SPDL1, MPRIP, NR6A1, MAD1L1, FAM222B, ZNF8, RPIA, PRDM11, DAAM1, SAMM50, ASL, PLEKHH2, MNX1, SUV39H1, CAPN15, HGS, HERPUD1, ARL16, NANP, RHPN1, TXNDC16, GPR137C, TMEM218, FBXO48, APLF,
WDR53, SMIM10L1, PRH1-TAS2R14, FBXO45, SCAI, PPIB, METTL9, ACLY, LRRC45, CENPX, CCDC28A, ING5, RAD9A, COQ8A, WDTC1, PHPT1, INAVA, CFAP20, PPFIBP1, MATR3, TOMM40L, TECPR1, CREBRF, LMAN2L, UBE2T,
SSX2IP, CDCA7L, YY1AP1, MGRN1, DAP3, SOD2, GDI2, ZNF548, EFCAB14, CYB5A, FOXK2, WDR25, WARS1, SF3B2, MARCHF3, HNRNPAB, ELOC, ASXL1, ZNF169, TMEM9, ZNF552, ZFAND4, LMAN2, PKNOX1, MSANTD4,
LGMN, UGP2, KIF14, IMP3, TFPT, SRCAP, PRPF31, LOC730183, KATNB1, DNM1L, TP53BP1, ZSWIM4, SEPTIN7, NEK2, ZNF141, TMPO, OSBPL2, CDR2, RFX1, IST1, SLC38A12, NAT9, NCOA4, WDR59, MLLT1,
ITFG2, NARF, EIF3CL, EIF3C, SLC25A36, CALCOCO2, UBQLN4, LAMTOR2, DCAF7, TMEM120A, ZSWIM1, POGZ, CHCHD2, AP5Z1, RPN1, POFUT2, WDPCP, MDH1, GOLGA5, GLIS1, CPD, ATP8A1, TMEM18, SCAMP4, ADAT3,
ZNF354A, FAM135A, NOL8, KIF18B, CENPP, PACSIN2, MPZL1, AGPAT5, PTCD3, POLR1A, PPP1R12B, ZFYVE21, XRCC3, SMC3, POLRMT, NUDT16, DPH2, GINS1, PTPN4, INVS, ERP44, PLA2G15, ANP32A, IFT52, RAB11FIP2,
NXPE3, CDKN3, CCNB1, XRRA1, SPCS2, RPS6KB2, ZIC1, ABLIM2, LEMD3, H2AZ2, HGH1, SKIC2, NELFE, C1orf74, PADI2, KDM5A, ZNF549, UCK1, CNNM2, BBX, STARD7, DPP3, DOHH, RBX1, ZNF749,
ZNF547, TRAPPC2B, SUZ12, TSPAN4, POLR2L, PGAP2, PDXDC1, INTS4, WDR77, R3HCC1L, ATP5PB, DDT, ZFP14, CHKA, OTUB2, KLHL25, ERO1B, CHSY1, TRIM45, PEBP1, MCU, INTS13, FGFR1OP2, NFATC2IP, USP15,
UBAP2, ZDHHC24, ACTN3, RPS19, SGO1, SIPA1L2, GRWD1, CHUK, USP54, TCEA2, SHCBP1, THADA, PHF13, KMT5A, H4C11, DAZAP2, RCN2, DARS1, CEP20, PSMD2, INKA2, DDX20, TIGD5, EEF1D, ZNF304,
PTCD2, MRPS27, KIF22, SGSM3, AKIRIN2, TESK2, IFI27L1, DDX24, GSTO2, CTH, ADAMTS17, ZNF416, ARL6IP1, RLF, KATNIP, GTF3C1, RPL18A, RBM4B, PLAG1, PAPOLA, MPHOSPH8, CHCHD7, VAMP1, KAT7, PSMA5,
YWHAQ, OGDH, DNTTIP2, BDH1, USP36, ERAP1, EED, DDX19B, ASH1L, AARS1, ATP9B, MYL12B, RIDA, POP1, EIF4A3, DNM2, BRMS1L, SLC68A1, BET1, TK1, SRI, CIT, TDRKH, SLC41A1, IBTK,
FEM1A, MOCS3, DPM1, LYST, HYCC1, ATXN1L, TTC4, STK38L, ITSN1, CRYZL1, POP7, PCYOX1L, CCDC102A, GNAZ, TCF19, IFRD1, CCHCR1, LMLN, DRC9, UACA, ZDHHC16, EXOSC1, PDE6D, COPS7B, RTN4IP1,
RACGAP1, QRSL1, PIGA, WDCP, SMARCA2, SIK1B, SIK1, CRELD2, ALG12, TBC1D22A, SHPK, FUT8, CTNS, CEP164, DOLPP1, ACTR2, CHMP4A, TMTC4, PER2, RSBN1L, UNG, KLF6, PSPH, CCT6A, RMI2,
POLD2, CFAP70, VAPA, RHBDD3, MICU2, EWSR1, SPTLC2, PANK2, ELOVL5, ALDH3B2, ZNF346, AMD1, SAP30BP, RECQL5, GTF2IRD2B, KLF5, TTLL5, RPS6KA5, ERG28, DGLUCY, TIGAR, UBE2C, TOM1L2, DRC3, AEN,
TNIP1, SLX1B, SLX1A, BOLA2B, BOLA2-SMG1P6, BOLA2, HSPA12A, ENO4, LRIF1, FOXN3, MRPS17, HIF1A, C5orf24, ZNF688, RIC8B, CENPN, ZBTB40, TRAPPC2, OFD1, DIP2A, RAB11B, INCENP, LTN1, RBM6, ZNF586,
TGOLN2, NUP214, TMEM150A, PLK1, ZSWIM8, MAST4, BCAS3, ARHGAP19, AKAP1, TIGD3, ANKRD13A, ZNF91, TTC16, TAF15, PTRH1, PODNL1, DCAF15, ANAPC11, ALYREF, ROGDI, DDTL, TDP1, SPTY2D1, EFCAB11, GPT2,
CCNA2, RAB28, TICRR, SLC25A19, LCMT1, CEP152, POLDIP3, PPOX, ARHGEF10, TRAF7, PNKD, BRMS1, AKAP11, AAMP, STIL, TNRC6B, MIA2, XPO4, SEL1L, GSTA4, AURKAIP1, DBR1, CTTNBP2NL, SPTLC1, NMNAT1,
LZIC, LAS1L, SNX5, MGME1, ZNF367, TSACC, TMEM59, SMC4, IFT80, CCT3, CDC5L, HSPE1-MOB4, HSPE1, HSPD1, ZNF687, BRAT1, TSC1, GFI1B, ZFC3H1, TTLL1, THAP2, SASH1, IER5, WBP2, MTMR14

Factor: SETD2 (SET domain containing 2, histone lysine methyltransferase)
